Phenotype: mitotic G2/M phase transition delay
Species: Schizosaccharomyces pombe
Database: PomBase single-locus phenotype annotations
Description: A cell cycle phenotype in which the G2/M transition of the mitotic cell cycle begins later than normal. The duration of G2 phase is thus longer than normal.
Identifier: FYPO:0000012
Synonyms: delayed cell cycle progression through mitotic G2/M phase transition; delayed entry into mitosis; delayed mitotic entry; G2/M transition delay during mitotic cell cycle; mitotic cell cycle delay at G2/M transition; mitotic G2/M transition delay
Parent terms: is a abnormal mitotic G2/M phase transition; is a delayed cell cycle phase transition; is a abnormal mitotic G2 phase progression; is a increased duration of mitotic cell cycle phase; is a abnormal mitotic cell cycle phase transition
Child terms with annotated genes: inviable elongated cell with mitotic G2/M transition delay and cell cycle arrest in M phase (2)

Genes whose perturbation gives this phenotype (35):
- nap1 (histone H2A-H2B chaperone Nap1): nap1delta (deletion, Flow cytometry data) PMID:18474252
- prp4 (serine/threonine protein kinase Prp4): prp4-as2 (amino_acid_mutation, Not assayed or wild type, cell growth assay) PMID:26730850
- pyp1 (protein tyrosine phosphatase Pyp1): pyp1-C470S (amino_acid_mutation, Overexpression, Other) PMID:7501024
- psf1 (GINS complex subunit Psf1): psf1-HBD (fusion_or_chimera, Not assayed or wild type, Flow cytometry data) PMID:19109429
- cdc10 (DNA-binding transcription factor, MBF transcription factor complex subunit Cdc10): cdc10+ (wild_type, Overexpression, microscopy) PMID:2777915
- cdc18 (MCM loader): cdc18+ (wild_type, Overexpression, Flow cytometry data) PMID:7916658
- hub1 (ubiquitin-like protein modifier Hub1): hub1-4 (nucleotide_mutation, Not assayed or wild type, Flow cytometry data) PMID:15620657
- psf2 (GINS complex subunit Psf2): psf2-HBD (fusion_or_chimera, Not assayed or wild type, Flow cytometry data) PMID:19109429
- orc2 (origin recognition complex subunit Orc2): orc2+ (wild_type, Overexpression, Flow cytometry data) PMID:8552194
- mus7 (DNA repair protein Mus7/Mms22): mus7delta (deletion, microscopy) PMID:17307401
- pcn1 (DNA polymerase delta processivity factor): pcn1+ (wild_type, Overexpression, Flow cytometry data) PMID:1361173
- cdc7 (serine/threonine protein kinase SIN pathway Cdc7): cdc7-24 (unknown, Not assayed or wild type, microscopy) PMID:9649519
- mor2 (morphogenesis protein Mor2): mor2-786 (nucleotide_mutation, Not assayed or wild type, Flow cytometry data) PMID:12234926; mor2-786 (nucleotide_mutation, Not assayed or wild type, Western blot assay) PMID:12234926
- ppk11 (PAK-like kinase Ppk11): ppk11delta (deletion, microscopy) PMID:20826805
- tor1 (TORC2 serine/threonine protein kinase Tor1): tor1-L2045D (amino_acid_mutation, Not assayed or wild type, Flow cytometry data) PMID:22645648
- puc1 (G1 cyclin Puc1): puc1+ (wild_type, Overexpression, Flow cytometry data) PMID:1828291
- orb6 (serine/threonine protein kinase Orb6): orb6-25 (unknown, Not assayed or wild type, Flow cytometry data) PMID:12234926; orb6-25 (unknown, Not assayed or wild type, Western blot assay) PMID:12234926
- kms2 (protein Kms2): kms2+ (wild_type, Knockdown, microscopy) PMID:24963130
- ago1 (argonaute): ago1-NT (partial_amino_acid_deletion, Overexpression, Flow cytometry data) PMID:17043360
- sds21 (serine/threonine protein phosphatase PP1 catalytic subunit Sds21): sds21+ (wild_type, Overexpression, Other) PMID:31289327
- mcm4 (MCM DNA helicase complex subunit Mcm4): mcm4+ (wild_type, Overexpression, Flow cytometry data) PMID:8631307
- cdc2 (cyclin-dependent protein kinase Cdk1/Cdc2): cdc2-T14S (amino_acid_mutation, Not assayed or wild type, Flow cytometry data) PMID:7626804
- mcm2 (MCM DNA helicase complex subunit Mcm2): nda1-KM376 (unknown, Not assayed or wild type, Flow cytometry data) PMID:8838655
- srb10 (mediator complex cyclin-dependent protein kinase subunit Srb10): cdk8-D158A (amino_acid_mutation, Not assayed or wild type, cell growth assay) PMID:22451489
- fin1 (NIMA-like serine/threonine protein kinase Fin1): fin1delta (deletion, Other) PMID:9490640
- sid2 (serine/threonine protein kinase (NDR family) Sid2): sid2-250 (amino_acid_mutation, Not assayed or wild type, microscopy) PMID:9649519
- cdc14 (SIN component Cdc14): cdc14+ (wild_type, Overexpression, Other) PMID:8334307
- mcb1 (mini-chromosome maintenance complex-binding protein mcb1): mcb1-S452P,S484P (amino_acid_mutation, Not assayed or wild type, microscopy) PMID:22036784; mcb1-S465P (amino_acid_mutation, Not assayed or wild type, microscopy) PMID:22036784
- mcm5 (MCM DNA helicase complex subunit Mcm5): nda4-108 (amino_acid_mutation, Not assayed or wild type, Flow cytometry data) PMID:8838655
- dsk1 (SR protein-specific kinase Dsk1): dsk1+ (wild_type, Overexpression, Flow cytometry data) PMID:8485317
- dnt1 (nucleolar protein Dnt1): dnt1delta (deletion, microscopy) PMID:24006256
- fkh2 (DNA-binding forkhead transcription factor Fkh2): fkh2-S2A (amino_acid_mutation, Not assayed or wild type, microscopy) PMID:22451489; fkh2delta (deletion, microscopy) PMID:15777722
- pmo25 (mo25 family protein Pmo25): pmo25-35 (amino_acid_mutation, Not assayed or wild type, western blot used in manual assertion) PMID:16096637
- spg1 (GTPase Spg1): spg1-106 (amino_acid_mutation, Not assayed or wild type, microscopy) PMID:9649519
- cdc15 (F-BAR domain protein Cdc15): cdc15-140 (unknown, Not assayed or wild type, microscopy) PMID:9649519

Further genes annotated to more specific terms (2):
clp1, ubc11
